Convulsions
Homo sapiens, DisGeNET, all sources

UMLS: C4048158
Class: Sign or Symptom

Score 0.3 or more (102):
- BCHE (butyrylcholinesterase)
- ACHE (acetylcholinesterase (Yt blood group))
- ABCC2 (ATP binding cassette subfamily C member 2)
- CNR1 (cannabinoid receptor 1)
- IL6 (interleukin 6)
- KCNA2 (potassium voltage-gated channel subfamily A member 2)
- MECP2 (methyl-CpG binding protein 2)
- PRKCD (protein kinase C delta)
- PTGS2 (prostaglandin-endoperoxide synthase 2)
- CDKL5 (cyclin dependent kinase like 5)
- SIGMAR1 (sigma receptor chaperone 1)
- HCN1 (hyperpolarization activated cyclic nucleotide gated potassium channel 1)
- ABAT (4-aminobutyrate aminotransferase)
- ACAT1 (acetyl-CoA acetyltransferase 1)
- ADCYAP1 (adenylate cyclase activating polypeptide 1)
- ADORA2A (adenosine A2a receptor)
- ADRA1B (adrenoceptor alpha 1B)
- AGT (angiotensinogen)
- ALAD (aminolevulinate dehydratase)
- ALPL (alkaline phosphatase, biomineralization associated)
- APEX1 (apurinic/apyrimidinic endodeoxyribonuclease 1)
- APOE (apolipoprotein E)
- ATP7A (ATPase copper transporting alpha)
- BDNF (brain derived neurotrophic factor)
- CAT (catalase)
- CCK (cholecystokinin)
- CHAT (choline O-acetyltransferase)
- CHRM1 (cholinergic receptor muscarinic 1)
- CHRNA3 (cholinergic receptor nicotinic alpha 3 subunit)
- CHRNA4 (cholinergic receptor nicotinic alpha 4 subunit)
- CHRNA5 (cholinergic receptor nicotinic alpha 5 subunit)
- CHRNA7 (cholinergic receptor nicotinic alpha 7 subunit)
- CHRNB4 (cholinergic receptor nicotinic beta 4 subunit)
- CLU (clusterin)
- CRH (corticotropin releasing hormone)
- CYP11A1 (cytochrome P450 family 11 subfamily A member 1)
- DBT (dihydrolipoamide branched chain transacylase E2)
- DRD1 (dopamine receptor D1)
- DRD2 (dopamine receptor D2)
- DRD3 (dopamine receptor D3)
- FAAH (fatty acid amide hydrolase)
- FGF2 (fibroblast growth factor 2)
- FOXG1 (forkhead box G1)
- FOS (Fos proto-oncogene, AP-1 transcription factor subunit)
- GABRA5 (gamma-aminobutyric acid type A receptor subunit alpha5)
- GAD2 (glutamate decarboxylase 2)
- GAMT (guanidinoacetate N-methyltransferase)
- GNB3 (G protein subunit beta 3)
- GRIK1 (glutamate ionotropic receptor kainate type subunit 1)
- HTR1A (5-hydroxytryptamine receptor 1A)
- HTR1B (5-hydroxytryptamine receptor 1B)
- IDH2 (isocitrate dehydrogenase (NADP(+)) 2)
- IFNB1 (interferon beta 1)
- IL1B (interleukin 1 beta)
- IMPA1 (inositol monophosphatase 1)
- INS (insulin)
- KCNJ11 (potassium inwardly rectifying channel subfamily J member 11)
- KCNQ2 (potassium voltage-gated channel subfamily Q member 2)
- LEP (leptin)
- LETM1 (leucine zipper and EF-hand containing transmembrane protein 1)
- MT3 (metallothionein 3)
- NGF (nerve growth factor)
- NGFR (nerve growth factor receptor)
- NOS1 (nitric oxide synthase 1)
- NOS2 (nitric oxide synthase 2)
- NPY (neuropeptide Y)
- OPRK1 (opioid receptor kappa 1)
- OPRM1 (opioid receptor mu 1)
- OXT (oxytocin/neurophysin I prepropeptide)
- PAM (peptidylglycine alpha-amidating monooxygenase)
- PDYN (prodynorphin)
- POLG (DNA polymerase gamma, catalytic subunit)
- POMC (proopiomelanocortin)
- PVALB (parvalbumin)
- REST (RE1 silencing transcription factor)
- SLC1A1 (solute carrier family 1 member 1)
- SLC2A1 (solute carrier family 2 member 1)
- SLC6A1 (solute carrier family 6 member 1)
- SLC6A2 (solute carrier family 6 member 2)
- SLC8A1 (solute carrier family 8 member A1)
- SLC8A3 (solute carrier family 8 member A3)
- SOD2 (superoxide dismutase 2)
- SST (somatostatin)
- SSTR2 (somatostatin receptor 2)
- SYN2 (synapsin II)
- TBCD (tubulin folding cofactor D)
- TCF4 (transcription factor 4)
- TRH (thyrotropin releasing hormone)
- TSC1 (TSC complex subunit 1)
- TSC2 (TSC complex subunit 2)
- SLC30A1 (solute carrier family 30 member 1)
- MPDZ (multiple PDZ domain crumbs cell polarity complex component)
- NRP2 (neuropilin 2)
- PNKP (polynucleotide kinase 3'-phosphatase)
- GHRL (ghrelin and obestatin prepropeptide)
- RBFOX1 (RNA binding fox-1 homolog 1)
- CNNM2 (cyclin and CBS domain divalent metal cation transport mediator 2)
- PLPPR1 (phospholipid phosphatase related 1)
- SLC17A7 (solute carrier family 17 member 7)
- SLC12A5 (solute carrier family 12 member 5)
- MIB1 (MIB E3 ubiquitin protein ligase 1)
- PIGM (phosphatidylinositol glycan anchor biosynthesis class M)

Score 0.1 to 0.3 (3):
ABCB1, SUOX, PRRT2

Score below 0.1, mostly text-mined (69):
ARRB1, CYP2E1, LIAS, MIR146A, ALB, ASPA, CASP3, CD38, CDKN2B, PLK3, COL6A3, ECI1, DPYD, EMP1, ENO2, STX2, F2R, G6PD, GJB1, GLB1, HRES1, HSPA4, IL17A, KCNQ3, KRT10,
KTN1, LCN2, MDM4, ME1, ABCC1, MSH3, P2RX7, PDGFB, PLA2G1B, PLA2G2A, PLAT, PRKCA, PRKCB, PRKD1, RGS4, SCN1A, SCN1B, SNCA, PLA2G10, CDK5R1, SYNJ1, MFN2, SH2D3C, DNM1L, CNKSR1,
MRPL28, SUB1, BTG3, TPPP, NXT1, TMED9, MKS1, ADCY10, KLHL1, KREMEN2, PRRT2, LINGO1, EFHC1, MAGEC3, HCAR2, MIR223, HOTAIR, SYCE1L, H3P9
